microRNA set: Slc22a8
Species: Mus musculus
Database: miEAA, miRTarBase mature

microRNAs (13):
- mmu-miR-1187
- mmu-miR-466i-5p
- mmu-miR-297c-5p
- mmu-miR-297b-5p
- mmu-miR-1198-5p
- mmu-miR-466k
- mmu-miR-466p-5p
- mmu-miR-511-3p
- mmu-miR-466l-5p
- mmu-miR-466e-5p
- mmu-miR-466d-5p
- mmu-miR-466a-5p
- mmu-miR-297a-5p
